# negative regulation of meiotic nuclear division

Organism: Macaca mulatta
Source: Gene Ontology annotations
Aspect: biological process
Evidence codes: IBA biological aspect of ancestor; IEA electronic annotation

Any process that stops, prevents, or reduces the frequency, rate or extent of meiosis.

Genes annotated directly (3):
- FBXO5 (F-box protein 5): involved in, IBA; IEA
- NANOS2 (nanos C2HC-type zinc finger 2): involved in, IEA
- RGS22 (regulator of G protein signaling 22): involved in, IEA

Further genes annotated to more specific terms (4):
- RAD1 (RAD1 checkpoint DNA exonuclease)
- HORMAD2 (HORMA domain containing 2)
- TRIP13 (thyroid hormone receptor interactor 13)
- HORMAD1 (HORMA domain containing 1)

Identifier: GO:0045835
Synonyms: down regulation of meiosis; down-regulation of meiosis; downregulation of meiosis; negative regulation of meiosis
Parent terms: is a negative regulation of cell cycle process; is a regulation of meiotic nuclear division; is a negative regulation of meiotic cell cycle; is a negative regulation of nuclear division
Regulates: negatively regulates meiotic nuclear division
Child terms with annotated genes: meiotic recombination checkpoint signaling (4)
